Organism: Homo sapiens
Source: CellMarker 2.0
Tissue: Bone marrow
Condition: normal

Marker genes (1):
- MPO (myeloperoxidase): experiment (PMID 32997960)

Cell type: Neutrophil progenitor cell, Bone marrow
Cell Ontology: CL:0000834
Papers: MYC Promotes Bone Marrow Stem Cell Dysfunction in Fanconi Anemia. Cell stem cell 2020 (PMID 32997960)
